Transport of bile salts and organic acids, metal ions and amine compounds
Rattus norvegicus, Reactome, Enrichment Map gene sets

Identifier: R-RNO-425366.1
Note: members projected from human orthologs

Genes (76):
Slc6a9 Slc13a1 Slc39a4 Slc44a2 Slc2a13 Slc16a1 Heph Slc39a8 Slc5a3 Slc13a5 Slc40a1 Slc6a11 Slc39a14 Rhcg Slc47a1 Slc44a5 Slc11a2 Slc22a8 Slc16a3 Rhbg Slc5a7 Slc22a16 Slc44a3 Slc6a14 Slc11a1
Slc6a18 Slc14a1 Slc30a10 Slc22a7 Runx1 Slc6a2 Slc22a1 Slc22a15 Emb Slc39a6 Slc30a8 Bsg Slc6a20a Slc22a2 Slc16a8 Slc5a11 Slc41a2 Slc22a18 Slc13a2 Slc18a2 Slc13a3 Slc6a15 Slc22a4 Slc6a12 Slc6a5
Slc39a2 Slc13a4 Rhag Slc39a3 Slc22a3 Slc39a1 Slc6a6 Slc14a2 Slc16a7 Slc44a1 Slc30a1 Slc30a5 Slc31a1 Slc10a6 Slc6a13 Slc6a19 Cp Slc18a1 Slc6a7 Slc6a1 Slc22a6 Slc22a5 Slc41a1 Slc22a12 Slc6a3
Slc44a4
